Gene set: Usher syndrome, type 1A
Species: Homo sapiens
Database: Enrichr library DisGeNET
Set type: genes associated with a disease
Resource: https://www.disgenet.org

Genes (12):
ALDH7A1 CDH23 CIB2 GNAT2 MYO7A OMP PCDH15 RLBP1 TYR USH1C USH1G USH2A
